Organism: Schizosaccharomyces pombe
Source: PomBase single-locus phenotype annotations

Genes whose perturbation gives this phenotype (4):
- erg2 (C-8 sterol isomerase Erg2): erg2delta (deletion, microscopy) PMID:40424131
- erg5 (C-22 sterol desaturase Erg5): erg5delta (deletion, microscopy) PMID:40424131
- lcf1 (long-chain-fatty-acid-CoA ligase Lcf1): lcf1delta (deletion, microscopy) PMID:40424131
- slc1 (1-acylglycerol-3-phosphate O-acyltransferase Slc1): slc1delta (deletion, microscopy) PMID:40424131

Phenotype: FYPO:0010046
Identifier: FYPO:0010046
